GO term: ADP binding
Species: Candida albicans SC5314
Database: Gene Ontology annotations
Description: Binding to ADP, adenosine 5'-diphosphate.
Identifier: GO:0043531
Synonyms: adenosine 5'-diphosphate binding; adenosine diphosphate binding
Parent terms: is a adenyl ribonucleotide binding; is a anion binding
Aspect: molecular function
Evidence codes: IBA biological aspect of ancestor; IEA electronic annotation

Genes annotated directly (4):
- PGK1 (phosphoglycerate kinase): enables, IBA
- ATP2 (F1F0 ATP synthase subunit beta): enables, IEA
- SNF4 (AMP-activated serine/threonine-protein kinase regulatory subunit): enables, IEA
- ATP1 (F1F0 ATP synthase subunit alpha): enables, IBA
